Sphingolipid metabolism
Caenorhabditis elegans, WormEnrichr library KEGG 2019

Set type: genes taking part in a curated pathway

Genes (35):
- plpp-1.1 (Phosphatidic acid phosphatase type 2/haloperoxidase domain-containing protein)
- asah-2 (putative acid ceramidase)
- ttm-5 (Putative sphingolipid delta(4)-desaturase/C4-monooxygenase)
- sms-1 (Phosphatidylcholine:ceramide cholinephosphotransferase 1)
- bgal-1 (Beta-galactosidase)
- sms-2 (Phosphatidylcholine:ceramide cholinephosphotransferase 2)
- cgt-3 (Ceramide glucosyltransferase 3)
- F33D4.4 (Putative sphingolipid delta(4)-desaturase)
- cerk-1 (Ceramide kinase 1)
- sptl-1 (Serine palmitoyltransferase 1)
- sptl-2 (Serine palmitoyltransferase 2)
- R05D11.9 (Sphingomyelin phosphodiesterase 4)
- spl-2 (sphinganine-1-phosphate aldolase)
- T27F6.6 (Putative neutral sphingomyelinase)
- sms-3 (Putative phosphatidylcholine:ceramide cholinephosphotransferase 3;Sphingomyelin synthase-like domain-containing protein)
- hpo-13 (Non-lysosomal glucosylceramidase)
- hyl-1 (Ceramide synthase hyl-1;TLC domain-containing protein)
- lagr-1 (putative ceramide synthase lagr-1)
- asm-2 (Sphingomyelin phosphodiesterase 2)
- asm-3 (Putative sphingomyelin phosphodiesterase asm-3;Sphingomyelin phosphodiesterase)
- gba-4 (Putative glucosylceramidase 4)
- sphk-1 (Sphingosine kinase 1)
- gba-1 (Putative glucosylceramidase 1)
- hyl-2 (Ceramide synthase hyl-2)
- gba-2 (Putative glucosylceramidase 2)
- cgt-1 (Ceramide glucosyltransferase 1)
- W02F12.2 (Alkaline ceramidase)
- asah-1 (Acid ceramidase subunit beta)
- sptl-3 (Serine palmitoyltransferase 3)
- gba-3 (Putative glucosylceramidase 3)
- C29E4.10 (Putative galactocerebrosidase)
- cgt-2 (Ceramide glucosyltransferase 2)
- Y37E11AM.3 (3-dehydrosphinganine reductase;3-ketodihydrosphingosine reductase)
- spl-1 (Sphingosine-1-phosphate lyase)
- asm-1 (Sphingomyelin phosphodiesterase 1)
